Organism: Sus scrofa
Source: Gene Ontology annotations
Aspect: biological process
Evidence codes: IEA electronic annotation

Genes annotated directly: involved in, IEA (4):
FZD1 PDGFRA SLC4A11 WNT3

Further genes annotated to more specific terms (5):
- SOX9 (SRY-box transcription factor 9)
- NR6A1 (nuclear receptor subfamily 6 group A member 1)
- SOX5 (SRY-box transcription factor 5)
- F1RTW1
- SOX6 (SRY-box transcription factor 6)

GO term: regulation of mesenchymal stem cell differentiation
Any process that modulates the frequency, rate or extent of mesenchymal stem cell differentiation.
Identifier: GO:2000739
Parent terms: is a regulation of stem cell differentiation
Regulates: regulates mesenchymal stem cell differentiation
Child terms with annotated genes: negative regulation of mesenchymal stem cell differentiation (1); positive regulation of mesenchymal stem cell differentiation (4); regulation of amniotic stem cell differentiation (1)
